Gene set: Lung v1-L2-Proliferating Basal
Species: Homo sapiens
Database: Enrichr library Azimuth 2023
Set type: marker genes of a cell type
Resource: https://azimuth.hubmapconsortium.org/

Genes (9):
MKI67, HMGB2, TPX2, TOP2A, PTTG1, CENPF, CKAP2, CENPE, BIRC5
